TG(24:0/20:5(5Z,8Z,11Z,14Z,17Z)/20:2n6)
Homo sapiens, Harmonizome dataset HMDB Metabolites of Enzymes

Link: http://www.hmdb.ca/metabolites/HMDB47640
Set type: metabolite
Association: protein-metabolite associations by manual literature curation
Measurement: association by literature curation

Genes (34):
APOA1 APOA4 APOA5 APOB APOC3 APOE CD36 CEL CES1 CETP CPT1A CPT1B CPT2 DGAT1 DGAT2 LIPA LIPC LIPE LIPF LIPG LPL MGLL MOGAT1 MOGAT2 MOGAT3
MTTP P4HB PLB1 PNLIP PNLIPRP1 PNLIPRP2 PNPLA3 PNPLA4 SLC27A1
